benign prostate hyperplasia upregulated
Homo sapiens, miEAA, Published Diseases mature

microRNAs (43):
hsa-miR-1915-3p, hsa-let-7e-3p, hsa-miR-520e-3p, hsa-miR-574-3p, hsa-miR-1255b-5p, hsa-miR-580-3p, hsa-miR-409-3p, hsa-miR-200b-5p, hsa-miR-363-5p, hsa-miR-25-5p, hsa-miR-510-5p, hsa-miR-1203, hsa-miR-524-3p, hsa-miR-302c-3p, hsa-miR-30c-5p, hsa-miR-940, hsa-miR-1908-5p, hsa-miR-187-5p, hsa-miR-423-5p, hsa-miR-296-5p, hsa-miR-493-5p, hsa-miR-624-3p, hsa-miR-320c, hsa-miR-320b, hsa-miR-1249-3p,
hsa-miR-320a-3p, hsa-miR-663a, hsa-miR-1538, hsa-miR-125a-3p, hsa-miR-93-3p, hsa-miR-658, hsa-miR-346, hsa-miR-132-5p, hsa-miR-890, hsa-miR-499a-5p, hsa-miR-320d, hsa-miR-197-3p, hsa-miR-26a-2-3p, hsa-miR-639, hsa-miR-1226-3p, hsa-miR-766-3p, hsa-miR-27a-5p, hsa-miR-708-3p
